hsa-miR-3179
Homo sapiens, Harmonizome dataset TargetScan Predicted Conserved microRNA Targets

Link: http://www.targetscan.org/cgi-bin/targetscan/vert_70/targetscan.cgi?mirg=hsa-miR-3179
Set type: microRNA
Association: target gene-microRNA associations predicted using conserved miRNA seed sequences
Measurement: association by computational motif search

Genes (197):
KLHL9 CNTN1 GPR155 XKR6 EIF4G3 CCDC85C SSPN RRAGC CACHD1 PDK2 AFTPH SORCS3 SGSM1 KLF12 CUL2 SPACDR GPR173 STX1A PAIP2B PPP1R12A COA3 VSTM4 KDM6A DNM1 FZD8
EPB41 SHISA4 AEBP2 LOC728392 APLP1 CDK5R1 CLIP3 SCRN1 TUSC2 RBP5 LIN54 CLPB GRHL2 SYNGAP1 ERF LMTK1 ARHGAP36 PABPC1L2B UBALD1 SRPRA ARL3 PLXNA3 PNKD KCNC4 EDA
SCRT1 ETNK2 PHC2 CADM3 SINHCAF ZBTB33 AMMECR1 NOVA1 MARK2 CHP1 TGM2 CBX6 SPRTN RARG LHFPL4 COQ8B SIGMAR1 VAMP2 ZFYVE27 CCDC120 MLLT11 MYO1C POU3F1 TIMM10 ENSA
PSME3IP1 GNL1 MTCL3 HMGXB3 SCNN1A SRCIN1 SCAMP5 PDE5A RAB5B TCEANC2 GNS GSK3B TLE5 MOCS1 FAM120A DCAF5 PTGR3 ADD2 VEZF1 MT3 CAMK2G GNAI2 HYOU1 MICU3 L1CAM
NR2C2 TEAD3 CSRNP3 TRAPPC10 CAMTA1 RBPMS NRGN TNIP1 WNT1 KIF1C CUL5 THAP3 EFNA3 PPP1R12C ZNF664 KDM2A ANKRD52 MEX3A SAMD4B CACNA1E SHISAL1 MBD6 EFNB1 ARHGAP1 LOXL4
DDX52 GRIA1 GLO1 SNX18 ABCG4 PTPRD ITGA3 SZRD1 IDH3B RIC8B SEMA4G AUTS2 MYO18A STX1B PPARGC1B ANGEL1 ONECUT2 BCL2L2 ANK3 TRAF3 TNFAIP8L2-SCNM1 SCNM1 PKIA TBX6 ATP6V1A
BCORL1 SAMD12 CCM2L ESRRA TAOK3 CFL1 RASL10B LIMD2 NRXN2 NCOA7 DIPK2B ATF7 BRSK1 ZER1 ANKRD13B KPNA6 GIGYF1 MTUS2 TRPS1 ELAVL2 FJX1 EPAS1 JDP2 PDE1B SLC25A22
KLHDC3 CAMKK2 SLC38A12 FAM131B IMPDH1 TSPAN9 FMNL3 PEAK1 MDGA1 SKI ZDHHC3 ZDHHC9 HEYL NFIA AMOT ARHGDIA MKNK2 INO80D RBM8A ARF3 RIMKLA MIDEAS
